# heme export (GO:0097037)

Organism: Homo sapiens
Source: miEAA, GO Annotations indirect mature

microRNAs (92):
- hsa-miR-513c-3p
- hsa-miR-513a-3p
- hsa-miR-4742-5p
- hsa-miR-4771
- hsa-miR-6869-5p
- hsa-miR-4701-3p
- hsa-miR-6890-5p
- hsa-miR-1183
- hsa-miR-764
- hsa-miR-574-5p
- hsa-miR-548n
- hsa-miR-888-5p
- hsa-miR-4514
- hsa-miR-627-5p
- hsa-miR-3613-5p
- hsa-miR-548k
- hsa-miR-6807-3p
- hsa-miR-6131
- hsa-miR-6715b-5p
- hsa-miR-4269
- hsa-miR-6748-5p
- hsa-miR-943
- hsa-miR-302c-5p
- hsa-miR-3136-5p
- hsa-miR-6867-5p
- hsa-miR-6736-5p
- hsa-miR-6796-5p
- hsa-miR-3121-5p
- hsa-miR-3663-5p
- hsa-miR-6832-5p
- hsa-miR-4439
- hsa-miR-6818-5p
- hsa-miR-411-5p
- hsa-miR-378a-5p
- hsa-miR-5581-5p
- hsa-miR-3672
- hsa-miR-6819-3p
- hsa-miR-3934-5p
- hsa-miR-4643
- hsa-miR-203b-3p
- hsa-let-7c-3p
- hsa-miR-223-5p
- hsa-miR-142-3p
- hsa-miR-567
- hsa-miR-4322
- hsa-miR-4803
- hsa-miR-3924
- hsa-miR-193b-5p
- hsa-miR-640
- hsa-miR-4296
- hsa-miR-1262
- hsa-miR-6793-5p
- hsa-miR-4297
- hsa-miR-3166
- hsa-miR-6880-3p
- hsa-miR-192-5p
- hsa-miR-5002-3p
- hsa-miR-7158-3p
- hsa-miR-8485
- hsa-miR-4524a-3p
- hsa-miR-297
- hsa-miR-6864-3p
- hsa-miR-3137
- hsa-miR-6759-5p
- hsa-miR-924
- hsa-miR-3170
- hsa-miR-217-5p
- hsa-miR-4666b
- hsa-miR-6855-5p
- hsa-miR-8054
- hsa-miR-4680-5p
- hsa-miR-4485-5p
- hsa-miR-4766-5p
- hsa-miR-147a
- hsa-miR-8055
- hsa-miR-3651
- hsa-miR-4781-3p
- hsa-miR-6821-3p
- hsa-miR-3606-3p
- hsa-miR-3157-5p
- hsa-miR-3143
- hsa-miR-3152-3p
- hsa-miR-937-5p
- hsa-miR-548av-5p
- hsa-miR-1273h-3p
- hsa-miR-6790-3p
- hsa-miR-6877-3p
- hsa-miR-4692
- hsa-miR-4635
- hsa-miR-125a-3p
- hsa-miR-8081
- hsa-miR-4265
